Proteasome (PSM)
Homo sapiens, HGNC gene groups

Also known as the Proteasome endopeptidase complex (EC 3.4.25.1). The complex is ATP-dependent and cleaves a wide range of peptide bonds. References: PMID:9087403, PMID:29652515, PMID:26643069, PMID:28583440.

Identifier: HGNC group 690

Members (45):
ADRM1, PSMA1, PSMA2, PSMA3, PSMA4, PSMA5, PSMA6, PSMA7, PSMA8, PSMB1, PSMB10, PSMB2, PSMB3, PSMB4, PSMB5, PSMB6, PSMB7, PSMB8, PSMB9, PSMC1, PSMC2, PSMC3, PSMC4, PSMC5, PSMC6,
PSMD1, PSMD10, PSMD11, PSMD12, PSMD13, PSMD14, PSMD2, PSMD3, PSMD4, PSMD5, PSMD6, PSMD7, PSMD8, PSMD9, PSME1, PSME2, PSME3, PSME4, PSMF1, SEM1
